interleukin-8-mediated signaling pathway
Sus scrofa, Gene Ontology annotations

The series of molecular signals initiated by interleukin-8 binding to its receptor on the surface of a cell, and ending with the regulation of a downstream cellular process, e.g. transcription.

Identifier: GO:0038112
Synonyms: IL-8-mediated signaling pathway; interleukin-8-mediated signalling pathway
Parent terms: is a cytokine-mediated signaling pathway; part of cellular response to interleukin-8
Aspect: biological process
Evidence codes: IEA electronic annotation

Genes annotated directly (2):
- RAF1 (Raf-1 proto-oncogene, serine/threonine kinase): involved in, IEA
- CXCL8 (C-X-C motif chemokine ligand 8): involved in, IEA
